Organism: Mus musculus
Source: Alliance of Genome Resources disease annotations
Evidence codes: IEA electronic annotation; TAS traceable author statement

Associated genes (2):
- b2b2025Clo: implicated, TAS (b2b2025Clo)
- Ccdc39 (coiled-coil domain containing 39): implicated, TAS (Ccdc39<b2b2025.1Clo>); TAS (Ccdc39<b2b1304Clo>); TAS (Ccdc39<b2b1735Clo>) | implicated via orthology, IEA based on CCDC39 (Hsa)

Disease: primary ciliary dyskinesia 14
A primary ciliary dyskinesia that is characterized by autosomal recessive inheritance with inner dynein arm defect and axonemal disorganization, chronic upper and lower airway infections, and has material basis in homozygous or compound heterozygous mutation in the CCDC39 gene on chromosome 3q26.
Identifier: DOID:0110598
Synonyms: CILD14; primary ciliary dyskinesia 14, with or without situs inversus
Parent terms: is a primary ciliary dyskinesia
